microRNA set: mir-6134
Species: Homo sapiens
Database: miEAA, miRBase Family precursor

microRNAs (1):
- hsa-mir-6134
